Compound: Epothilone B
Species: Homo sapiens
Database: DSigDB
Evidence: text mining of abstracts

Genes named with it (3):
- CDT1 (chromatin licensing and DNA replication factor 1): PMID 23583215, 23585021, 20673976, 20008956, 20408828
- GCK (glucokinase): PMID 21765178, 22386239, 21964003, 21984773, 23511791
- TUBE1 (tubulin epsilon 1): PMID 22234539, 20169398, 22807375, 24307484, 23259428, 22133291
